# dienestrol

Organism: Homo sapiens
Source: DSigDB
Evidence: approved drug, PubChem bioassay activity

Targets (14):
- ADRB2 (adrenoceptor beta 2): Potency 1.4581 uM
- ALOX15 (arachidonate 15-lipoxygenase): Potency 25.1189 uM
- ALOX15B (arachidonate 15-lipoxygenase type B): Potency 15.8489 uM
- AR (androgen receptor): Ratio Potency (uM) 10.609 uM
- CYP3A4 (cytochrome P450 family 3 subfamily A member 4): Potency 7.9433 uM
- ESR1 (estrogen receptor 1): Potency 0.0003 uM; Potency 0.0006 uM; Ratio Potency (uM) 0.000810089 uM; EC50 13.2415 uM
- ESR2 (estrogen receptor 2)
- GMNN (geminin DNA replication inhibitor): Potency 4.6109 uM
- HSPB1 (heat shock protein family B (small) member 1): Ratio Potency (uM) 33.4889 uM
- NFE2L2 (NFE2 like bZIP transcription factor 2): Ratio Potency (uM) 13.3322 uM; Potency 14.9589 uM
- NR1H4 (nuclear receptor subfamily 1 group H member 4)
- NR3C1 (nuclear receptor subfamily 3 group C member 1)
- PPARG (peroxisome proliferator activated receptor gamma): Potency 29.847 uM
- TP53 (tumor protein p53): Potency 3.2013 uM; Ratio Potency (uM) 3.91591 uM
